Organism: Bos taurus
Source: Gene Ontology annotations
Aspect: biological process
Evidence codes: IBA biological aspect of ancestor; IEA electronic annotation; IMP mutant phenotype; ISS sequence or structural similarity

Genes annotated directly (2):
- GUK1 (guanylate kinase 1): involved in, IMP PMID:7911663; IEA
- FHIT (fragile histidine triad diadenosine triphosphatase): involved in, ISS; IBA

Genes annotated directly: involved in, IEA (5):
- KHK (ketohexokinase)
- NMNAT1 (nicotinamide nucleotide adenylyltransferase 1)
- GCK (glucokinase)
- GMPR (guanosine monophosphate reductase)
- GMPR2 (guanosine monophosphate reductase 2)

Further genes annotated to more specific terms (205):
A0A3Q1M7G3, A0A3Q1MQJ9, A0AAA9S5Y6, A0AAA9TPG3, A0ABI0NZB8, ABCC6, ACO1, ADA, ADCY1, ADCY10, ADCY2, ADCY3, ADCY4, ADCY5, ADCY6, ADCY7, ADCY8, ADCY9, ADK, ADPGK, ADSL, ADSS1, ADSS2, AFMID, AK1,
AK2, AK3, AK4, AK5, ALDOA, ALDOB, ALDOC, AMPD1, AMPD2, AMPD3, APRT, ASPDH, ATIC, ATP1A2, ATP5F1A, ATP5F1B, ATP5F1C, ATP5F1D, ATP5F1E, ATP5MC1, ATP5MC2, ATP5MC3, ATP5ME, ATP5MF, ATP5MG,
ATP5PB, ATP5PD, ATP5PF, ATP5PO, ATP6, ATP6V1A, ATP6V1B1, ATP6V1B2, ATP8, BPGM, CLPX, COX11, DCK, DGUOK, DNPH1, E1B959, E1BA06, ENO1, ENO2, ENO3, ENO4, ENPP1, ENPP3, FMO2, G5E6K1,
G6PD, GAPDH, GAPDHS, GART, GDA, GMPS, GOT1, GPD2, GPI, GTPBP1, GUCY1A1, GUCY1A2, GUCY1B1, GUCY2C, GUCY2D, GUCY2F, HAAO, HINT1, HK1, HK2, HK3, HKDC1, HPRT1, IDH1, IDH2,
IDO2, IMPDH1, IMPDH2, KMO, KYNU, LOC101906916, LOC112447087, LOC132342133, LOC132343201, LOC132345003, LOC132345191, LOC788745, LOC790312, LRRK2, MDH1, MDH1B, MDH2, ME1, MFN1, MYH7, NADK, NADK2, NADSYN1, NAMPT, NAPRT,
NME1, NME2, NME3, NME4, NME5, NME6, NME7, NME9, NMNAT2, NNT, NOCT, NPPA, NPPB, NPPC, NPR1, NPR2, NT5C1A, NT5C2, NT5E, NUDT12, NUDT16, NUDT17, NUDT18, NUDT2, NUDT5,
PAICS, PAPSS1, PAPSS2, PARG, PARP1, PARP14, PDE2A, PDE4A, PDE4C, PDE5A, PDE8A, PDE8B, PDE9A, PFAS, PFKFB2, PFKL, PFKM, PFKP, PGAM1, PGAM2, PGD, PGK1, PGK2, PGLS, PKLR,
PKM, PNP, PPAT, PRPS1, PRPS1L1, PRPS2, PRPSAP1, PRPSAP2, QPRT, RAB23, RAN, RBKS, RPE, RPIA, SAMHD1, SARM1, SHPK, SLC25A11, SLC25A12, SLC25A13, SLC25A22, SPSB1, SULT1C3, TALDO1, TGFB1,
TKT, TPI1, UCP2, URAD, VCP

GO term: purine nucleotide metabolic process
The chemical reactions and pathways involving a purine nucleotide, a compound consisting of nucleoside (a purine base linked to a deoxyribose or ribose sugar) esterified with a phosphate group at either the 3' or 5'-hydroxyl group of the sugar.
Identifier: GO:0006163
Synonyms: purine nucleotide metabolism
Parent terms: is a nucleotide metabolic process; is a purine-containing compound metabolic process
Child terms with annotated genes: purine nucleotide biosynthetic process (108); purine nucleotide catabolic process (57); NADP+ metabolic process (21); purine ribonucleotide metabolic process (153); purine deoxyribonucleotide metabolic process (10); NAD+ metabolic process (32); cyclic purine nucleotide metabolic process (30)
